Organism: Homo sapiens
Source: miEAA, miRTarBase mature

microRNAs (19):
- hsa-miR-6832-3p
- hsa-miR-211-5p
- hsa-miR-2277-3p
- hsa-miR-335-5p
- hsa-miR-5195-3p
- hsa-miR-3614-3p
- hsa-miR-150-5p
- hsa-miR-4704-3p
- hsa-miR-219a-1-3p
- hsa-miR-4526
- hsa-miR-3180-5p
- hsa-miR-378a-5p
- hsa-miR-6734-3p
- hsa-miR-623
- hsa-miR-145-5p
- hsa-miR-4755-5p
- hsa-miR-3660
- hsa-miR-5006-3p
- hsa-miR-204-5p

microRNA set: MUC4
